Disease: lissencephaly 6
Species: Caenorhabditis elegans
Database: Alliance of Genome Resources disease annotations
Description: A microlissencephaly characterized by severe microcephaly, developmental delay, lissencephaly, pachygyria, and hypoplasia of the corpus callosum that has material basis in homozygous or compound heterozygous mutation in the KATNB1 gene on chromosome 16q21.
Identifier: DOID:0112236
Synonyms: KATNB1-RELATED CONDITION; LIS6; lissencephaly 6 with microcephaly
Parent terms: is a autosomal recessive disease; is a microlissencephaly; is a microcephaly
Evidence codes: IEA electronic annotation

Associated genes (2):
- F47G4.4 (WD_REPEATS_REGION domain-containing protein): implicated via orthology, IEA based on KATNB1 (Hsa)
- F47G4.5 (Katanin_con80 domain-containing protein): implicated via orthology, IEA based on KATNB1 (Hsa)
